negative regulation of leukocyte migration
Rattus norvegicus, Gene Ontology annotations

Any process that stops, prevents, or reduces the frequency, rate, or extent of leukocyte migration.

Identifier: GO:0002686
Synonyms: down regulation of leukocyte migration; down-regulation of leukocyte migration; downregulation of leukocyte migration; negative regulation of immune cell migration; negative regulation of leucocyte migration
Parent terms: is a negative regulation of immune system process; is a regulation of leukocyte migration; is a negative regulation of cell migration
Regulates: negatively regulates leukocyte migration
Child terms with annotated genes: negative regulation of leukocyte chemotaxis (20); negative regulation of cellular extravasation (11); negative regulation of mononuclear cell migration (34); negative regulation of neutrophil migration (5); negative regulation of eosinophil migration (2)
Aspect: biological process
Evidence codes: IEA electronic annotation; ISO sequence orthology

Genes annotated directly (7):
- Adtrp (androgen-dependent TFPI-regulating protein): involved in, IEA; ISO
- Ada (adenosine deaminase): acts upstream of or within, ISO
- Gdf15 (growth differentiation factor 15): involved in, ISO
- Rabgef1 (RAB guanine nucleotide exchange factor 1): acts upstream of or within, ISO
- Hoxa7 (homeobox A7): involved in, ISO
- Il33 (interleukin 33): involved in, ISO
- Adora1 (adenosine A1 receptor): acts upstream of or within, ISO

Further genes annotated to more specific terms (47):
Abr Akt1 Apod Bcr C5 C5ar2 Ccl2 Ccl21 Ccl25 Ccl28 Ccn3 Cd200 Cd200r1 Cd300a Cd69 Cxcl12 Cyp19a1 Ddt Dpp4 Dusp1 Emilin1 Gcsam Gpr18 Grem1 Ifnb1
Il27ra Klre1 Klrk1 Lrch1 Mia3 Mif Mir128-1 Mir128-2 Mir146a Nbl1 Padi2 Plcb1 Ptger2 Ptger4 Rin3 Ripor2 Sell Slamf8 Slit2 Stap1 Tnfaip6 Wasl
